# PMC2629771-1755-8794-1-56.nxml--Up-regulated Genes

Organism: Homo sapiens
Source: Enrichr library Rummagene signatures
Set type: gene sets mined from supplementary tables of open-access papers
Resource: https://rummagene.com/

Labelled up (29):
ANGPTL4, DCXR, EMP3, FGFBP1, GPX2, HBB, HBD, IGFBP3, INKA1, KLK10, KLK8, KRT19, KRT6A, KRT6B, KRT6C, MSLN, NADK, NCF1, NCF1B, NCF1C, PCBP2, RBM17, SAA1, SAA2, SERPINA3,
SUMO1, TAPBP, TNFSF10, TOLLIP

Study: PMC2629771
